GO term: protein-membrane adaptor activity
Species: Danio rerio
Database: Gene Ontology annotations
Description: The binding activity of a molecule that brings together a protein or a protein complex with a membrane, either via membrane lipid binding or by interacting with a membrane protein, to establish or maintain the localization of the protein, protein complex or organelle.
Identifier: GO:0043495
Synonyms: protein membrane adaptor; protein membrane adaptor activity
Parent terms: is a protein-macromolecule adaptor activity
Child terms with annotated genes: cytoskeletal protein-membrane anchor activity (3); cytoskeleton-nuclear membrane anchor activity (2)
Aspect: molecular function
Evidence codes: IBA biological aspect of ancestor

Genes annotated directly: enables, IBA (20):
akap10, amer1, amer2, atg14, get1, lamtor2, nherf1b, nherf2, pdzk1, ppp1r9a, ppp1r9ala, ppp1r9alb, ppp1r9ba, samd14, sec16a, si:ch211-260e23.9, sun1b, sun2, tp53inp2b, vps41

Further genes annotated to more specific terms (5):
akap6, dctn2, hip1, hip1rb, syne1a
